# combined oxidative phosphorylation deficiency 47

Organism: Xenopus laevis
Source: Alliance of Genome Resources disease annotations
Evidence codes: IEA electronic annotation

A combined oxidative phosphorylation deficiency that has material basis in homozygous or compound heterozygous mutation in the MRPS28 gene on chromosome 8q21.13.

Associated genes (1):
- mrps28.L (mitochondrial ribosomal protein S28 L homeolog): implicated via orthology, IEA based on MRPS28 (Hsa)

Identifier: DOID:0112114
Synonyms: COXPD47
Parent terms: is a autosomal recessive disease; is a combined oxidative phosphorylation deficiency
